PMC4442886 F1
Homo sapiens, Enrichr library PFOCR Pathways 2023

Study: PMC4442886
Set type: genes read from a pathway figure of a published paper
Resource: https://pfocr.wikipathways.org/

Genes (9):
- CDK2 (cyclin dependent kinase 2)
- CXCR4 (C-X-C motif chemokine receptor 4)
- EGFR (epidermal growth factor receptor)
- EIF4E (eukaryotic translation initiation factor 4E)
- MTOR (mechanistic target of rapamycin kinase)
- PTEN (phosphatase and tensin homolog)
- TSC1 (TSC complex subunit 1)
- TSC2 (TSC complex subunit 2)
- VHL (von Hippel-Lindau tumor suppressor)
